Organism: Homo sapiens
Source: Harmonizome dataset GO Cellular Component Annotations 2015
Set type: cellular component

Genes (71):
GAL3ST4 INPP5E B4GALT3 BCAP31 B4GALT5 MOB4 CHPF FUT3 SAR1B CSGALNACT2 TMEM115 GOLGA8A FUT9 B4GALNT4 ST6GAL2 TMED2 FUT7 PSENEN FUT8 YIPF5 FUT2 UXS1 GALNT3 ST3GAL3 GOLGA8B
CHSY3 GOLIM4 B4GALT2 ST3GAL2 NCS1 GAL3ST2 CSGALNACT1 B4GALT1 COG3 FUT1 GOLGA1 ST3GAL1 ASAP2 GOLGA2 ST6GAL1 B4GALT4 POFUT3 CANT1 RAB21 GALNT2 ARAP1 B4GALNT3 FUT6 GOLPH3L GOLGA3
B4GALT7 TMED3 HACE1 GOLPH3 SCFD1 NAGPA SORT1 NSG2 GAL3ST3 APH1A POFUT4 FUT4 PITPNM1 CHPF2 B4GALT6 GALNT1 ABO B3GALT6 FUT5 ST3GAL4 CHSY1

Gene set: golgi cisterna membrane
The lipid bilayer surrounding any of the thin, flattened compartments that form the central portion of the Golgi complex. (Gene Ontology, GO_0032580)
Link: http://amigo.geneontology.org/amigo/term/GO:0032580
